Organism: Homo sapiens
Source: Orphanet rare diseases and associated genes

Associated genes (1):
- MN1 (MN1 proto-oncogene, transcriptional regulator): part of a fusion gene, PMID:31111274

Disease: Astroblastoma
A rare central nervous system tumor characterized by a well circumscribed astrocytic neoplasm, typically arising peripherally in the frontal or parietal lobes. It usually presents in infants and young adults with symptoms of increased intracranial pressure, epileptic seizures, and/or neurological deficits. At the histomolecular level, it exhibits astroblastic perivascular pseudorosettes and positive immunostaining for GFAP and EMA. It carries fusion of MN1 with various partners (the most common being BEND2 and CXXC5) and exhibits a specific astroblastoma, MN1-altered DNA methylation class.
Identifier: ORPHA:251679
Parent terms: is a Glial tumor of neuroepithelial tissue with unknown origin; is a Pediatric circumscribed astrocytic glioma
